# PMC10082806-42003 2023 4756 MOESM4 ESM.xlsx-AML2 RelvsTum DMRs anno-TF RUNX3

Organism: Homo sapiens
Source: Enrichr library Rummagene transcription factors
Set type: gene sets mined from supplementary tables of open-access papers
Resource: https://rummagene.com/

Genes (157):
CEBPB, USF1, TEAD4, SETDB1, POU5F1B, SAP30, BRCA1, IRF1, TCF12, TFAP2A, SIRT6, FOXA1, GATA3, GATA1, TCF7L2, ZKSCAN1, PBX3, ATF1, KDM5B, MAFF, EBF1, YY1, BATF, STAT1, NR2F2,
FOSL1, ELK1, SMC3, TCF3, GTF2B, ESRRA, NFYB, ZBTB7A, BDP1, BACH1, RBBP5, POLR3A, RAD21, NANOGP8, NR2C2, HDAC8, HDAC1, SREBF1, NANOGP1, USF2, TRIM28, GTF2F1, MTA3, POU2F2, HDAC2,
STAT3, JUN, SP1, E2F1, BHLHE40, IKZF1, ZNF143, HDAC6, NFYA, SP4, SPI1, TBP, THAP1, HNF4G, CTBP2, GTF3C2, NFE2, SUZ12, GABPA, NANOG, FOS, PML, TAF1, CBX3, FOSL2,
NFIC, HNF4A, NR3C1, ELK4, KDM5A, PRDM1, MAFK, ELF1, PHF8, CHD2, MYBL2, POU5F1, ZEB1, BRF1, BCL11A, MAX, EZH2, TAL1, FOXM1, TAF7, SMARCB1, ATF3, ZNF263, SIX5, ZNF274,
EP300, RUNX3, UBTF, SRF, ARID3A, ATF2, FOXA2, EGR1, MXI1, STAT2, REST, FOXP2, GATA2, CTCFL, IRF3, RELA, RFX5, TBL1XR1, HMGN3, MAZ, HSF1, ZBTB33, NELFE, CREB1, NFATC1,
ESR1, E2F4, WRNIP1, E2F6, SIN3A, MEF2C, POLR2A, ETS1, STAT5A, JUND, BCLAF1, RXRA, CTCF, JUNB, CCNT2, PAX5, SMARCC2, MEF2A, TFAP2C, ZNF217, PPARGC1A, MBD4, SP2, IRF4, SMARCC1,
BCL3, NRF1, CHD1, RCOR1, SMARCA4, CEBPD, TAF1L

Study: PMC10082806
